Organism: Xenopus laevis
Source: Gene Ontology annotations
Aspect: biological process
Evidence codes: ISS sequence or structural similarity

Genes annotated directly (1):
- dusp1.S (dual specificity phosphatase 1 S homeolog): acts upstream of or within, ISS

GO term: peptidyl-threonine dephosphorylation
The removal of phosphoric residues from peptidyl-O-phospho-L-threonine to form peptidyl-threonine.
Identifier: GO:0035970
Parent terms: is a protein dephosphorylation
